Organism: Homo sapiens
Source: miEAA, miRPathDB GO Biological process mature

microRNAs (11):
hsa-miR-143-3p hsa-miR-21-5p hsa-miR-224-5p hsa-miR-3659 hsa-miR-199a-5p hsa-miR-135a-5p hsa-miR-625-3p hsa-miR-101-3p hsa-miR-146a-5p hsa-miR-144-3p hsa-miR-125a-5p

microRNA set: neurotransmitter biosynthetic process
